Organism: Drosophila melanogaster
Source: Alliance of Genome Resources disease annotations
Evidence codes: IEA electronic annotation

Associated genes (3):
- scw (screw): marker via orthology, IEA based on Bmp7 (Rno)
- gbb (glass bottom boat): marker via orthology, IEA based on Bmp7 (Rno)
- Ak3 (Adenylate kinase 3): marker via orthology, IEA based on Ak4 (Rno)

Disease: acute kidney tubular necrosis
An acute kidney failure that is characterized by necrosis of epithelial tubule cells.
Identifier: DOID:12556
Synonyms: acute renal failure with lesion of tubular necrosis; acute renal failure with tubular necrosis; acute tubular necrosis; acute tubule necrosis; ATN - acute tubular necrosis; Lower Nephron Nephroses
Parent terms: is a acute kidney failure
